# Leydig cell tumor

Organism: Mus musculus
Source: Rat Genome Database disease ontology annotations
Evidence codes: IEP expression pattern; IMP mutant phenotype; ISO sequence orthology

A sex cord-gonadal stromal tumor that secretes testosterone characterized by excessive proliferation of Leydig cells located in ovary or testicle.

Genes annotated directly (15):
- Inha (inhibin alpha): ISO PMID:11545298
- Pdgfa (platelet derived growth factor, alpha): ISO PMID:11994382
- Prkaca (protein kinase, cAMP dependent, catalytic, alpha): ISO from ClinVar PMID:24571724
- Lhcgr (luteinizing hormone/choriogonadotropin receptor): IMP PMID:15967102; ISO from CTD PMID:10580072; ISO PMID:11857565
- Esr1 (estrogen receptor 1 (alpha)): ISO PMID:17656605
- Lhb (luteinizing hormone beta): ISO from CTD PMID:25289773
- Pdgfra (platelet derived growth factor receptor, alpha polypeptide): ISO PMID:11920744; ISO PMID:11994382
- Pdgfb (platelet derived growth factor subunit B): ISO PMID:11994382
- Flt1 (FMS-like tyrosine kinase 1): ISO PMID:14517422
- Prmt5 (protein arginine N-methyltransferase 5): ISO PMID:17437848
- Cdkn1b (cyclin dependent kinase inhibitor 1B): IEP PMID:18310289
- Cga (glycoprotein hormones, alpha subunit): ISO PMID:16007123
- Pdgfrb (platelet derived growth factor receptor, beta polypeptide): ISO PMID:11994382
- Cdk4 (cyclin dependent kinase 4): IEP PMID:18310289
- Prl (prolactin): ISO from CTD PMID:4092719

Identifier: DOID:2696
Synonyms: interstitial cell tumor; interstitial cell tumors; Leydig cell neoplasm
Parent terms: is a sex cord-gonadal stromal tumor
